bronchoalveolar system
Homo sapiens, TISSUES (Jensen lab), knowledge channel; confidence from 1 to 5

System pertaining to a bronchus and alveoli.

Identifier: BTO:0000136
Parent terms: part of lung
Child terms with annotated genes: respiratory epithelium (22); bronchus (2)
Aspect: BrendaTissueOBO

Genes annotated directly: confidence 4, UniProtKB-RC (23):
- AKAP14 (A-kinase anchoring protein 14)
- ATG9A (autophagy related 9A)
- BPIFA1 (BPI fold containing family A member 1)
- BPIFB1 (BPI fold containing family B member 1)
- DEFB103A (defensin beta 103A)
- DEFB103B (defensin beta 103B)
- DHRS9 (dehydrogenase/reductase 9)
- DNAH11 (dynein axonemal heavy chain 11)
- DNAH7 (dynein axonemal heavy chain 7)
- DNAH9 (dynein axonemal heavy chain 9)
- GADD45A (growth arrest and DNA damage inducible alpha)
- LCN1 (lipocalin 1)
- MUC5AC (mucin 5AC, oligomeric mucus/gel-forming)
- MUC5B (mucin 5B, oligomeric mucus/gel-forming)
- NOS2 (nitric oxide synthase 2)
- P2RY2 (purinergic receptor P2Y2)
- PLEKHB1 (pleckstrin homology domain containing B1)
- S100A12 (S100 calcium binding protein A12)
- SCNN1A (sodium channel epithelial 1 subunit alpha)
- SCNN1D (sodium channel epithelial 1 subunit delta)
- SPMIP6 (sperm microtubule inner protein 6)
- UGT2A1 (UDP glucuronosyltransferase family 2 member A1 complex locus)
- WWC2 (WW and C2 domain containing 2)
